Kinase: TTK (TTK protein kinase)
Species: Homo sapiens
Database: KEA3, prePPI library
Content: binding partners predicted by PrePPI

Interacting proteins (773):
AATF, ABRAXAS1, ACD, ACVR1, ACVR1B, ACVR2A, ACVR2B, ACVRL1, ADAM17, ADD2, ADRB2, AGGF1, AKT1, AKT2, ANAPC1, ANAPC10, ANAPC4, ANAPC5, ANAPC7, ANLN, APBB1, APBB2, APC, APP, ARHGEF2,
ARRB2, ASPM, ATM, ATR, ATRIP, AURKA, AURKAIP1, AURKB, AZU1, BABAM1, BARD1, BBS4, BCL10, BCL6, BCL9, BCOR, BIRC5, BLM, BMP10, BMP2, BMP4, BMP6, BMP7, BMPER, BMPR1A,
BMPR1B, BMPR2, BMX, BORA, BRAF, BRCA1, BRCA2, BRCC3, BRIP1, BRSK1, BUB1, BUB1B, BUB3, BUD13, CABLES2, CAND1, CAPZA1, CASP3, CASP8, CAV1, CAV3, CCDC77, CCDC88A, CCNA1, CCNA2,
CCNB1, CCNB2, CCND1, CCND2, CCND3, CCNE1, CCNE2, CCNF, CCNG1, CCNG2, CCNK, CCP110, CD2AP, CD8A, CDC123, CDC14B, CDC16, CDC20, CDC23, CDC25A, CDC25B, CDC25C, CDC27, CDC37, CDC45,
CDC6, CDC7, CDCA2, CDCA3, CDCA5, CDCA7, CDCA7L, CDCA8, CDK1, CDK10, CDK11A, CDK11B, CDK13, CDK2, CDK4, CDK5, CDK5R1, CDK6, CDK7, CDK8, CDKN1A, CDKN2A, CDKN2B, CDKN2C, CDKN3,
CDT1, CENPA, CENPE, CENPF, CENPI, CEP120, CEP128, CEP135, CEP152, CEP162, CEP170, CEP20, CEP43, CEP44, CEP55, CEP63, CEP72, CEP76, CEP78, CEP89, CER1, CETN3, CFL1, CHAF1A, CHAF1B,
CHEK1, CHEK2, CHFR, CHMP1A, CHUK, CILK1, CIT, CITED1, CKAP2, CKAP5, CKS1B, CKS2, CLASP1, CLASP2, CLSPN, CLTC, CNTRL, CNTROB, CPAP, CREB1, CRK, CSE1L, CSNK1A1, CSNK1D, CSNK1E,
CSNK2A1, CSNK2A2, CTCF, CTNNB1, CTR9, CUL1, CUL2, CUL3, CUL4A, CUL5, CUL7, CUL9, DAXX, DBF4, DCTN1, DCTN2, DCUN1D3, DDB1, DDIAS, DEPDC1B, DGKZ, DIAPH3, DLC1, DLG1, DLGAP5,
DNAJA2, DNAJC2, DNMT1, DNMT3B, DSCC1, DSN1, DTL, DYNC1H1, DYNC1LI1, E2F1, ECT2, EGFR, EIF2AK1, EIF2AK2, EIF2AK3, EIF2B5, EIF4A3, EIF4E, EIF4EBP1, ELAVL1, EMC2, EME1, ENG, EP300, EPHB2,
ERBB2, ERCC1, ERCC6L, ERI3, ERN2, ESPL1, ESPN, ESR1, EXO1, EZH2, EZR, FANCA, FANCD2, FANCG, FBXO5, FBXO6, FBXW7, FGF10, FGFR1, FGFR2, FGFR4, FKBP1A, FKBP4, FLT1, FN1,
FOXM1, FZR1, GAB2, GABARAP, GAS1, GAS2L3, GDF2, GDF6, GDF7, GEMIN5, GIPC1, GLMN, GML, GMNN, GPC3, GPSM2, GRB10, GRB2, GRK1, GSK3B, GTSE1, H2AX, H3C1, H3C13, HASPIN,
HAUS1, HAUS2, HAUS3, HAUS4, HAUS5, HAUS6, HAUS7, HAUS8, HCLS1, HDAC1, HDAC2, HDAC3, HDAC6, HDLBP, HELLS, HERC2, HERC5, HIPK2, HIPK3, HMGB1, HMGB2, HMMR, HNRNPA2B1, HRAS, HSP90AA1,
HSP90AB1, HSPA4, HSPA5, HSPA8, HUS1, IBTK, ICMT, IFT88, IGF1R, IKBKE, IL6ST, ILF3, ILK, INCENP, ING2, INPPL1, INSR, INTS13, INTS2, INTS3, IRAK1, IRS1, ITCH, JAK2, KATNA1,
KATNB1, KDR, KHDRBS1, KIAA0753, KIF11, KIF14, KIF15, KIF18A, KIF18B, KIF20A, KIF20B, KIF22, KIF23, KIF2A, KIF2C, KIF3C, KIF4A, KIF4B, KIFC1, KIZ, KNL1, KNTC1, KPNA2, LAMB1, LATS1,
LATS2, LCK, LEMD3, LIMA1, LIMK1, LIMK2, LMNB1, LRPPRC, LRRK2, LYN, MACF1, MAD1L1, MAD2L1, MAD2L1BP, MAD2L2, MALT1, MAP1B, MAP2, MAP2K1, MAP2K5, MAP2K6, MAP3K1, MAP3K10, MAP3K11, MAP3K2,
MAP3K20, MAP3K21, MAP3K3, MAP3K4, MAP3K5, MAP3K7, MAP4, MAP4K1, MAP4K5, MAPK1, MAPK14, MAPK6, MAPK8, MAPK8IP1, MAPK8IP3, MAPKAPK5, MAPRE1, MARK1, MARK2, MARK3, MARK4, MASTL, MCM2, MCM3, MCM7,
MDC1, MDM2, MED1, MELK, MEN1, MIF, MIS18A, MIS18BP1, MKI67, MLH1, MND1, MPHOSPH6, MPHOSPH9, MRE11, MSH2, MSH6, MSX2, MTBP, MTOR, MYC, MYCBP2, MYH9, NAA50, NABP1, NAE1,
NAP1L1, NASP, NBN, NCAPD2, NCAPD3, NCAPG, NCAPG2, NCAPH, NCK1, NCK2, NCOR1, NDC80, NDE1, NDUFA9, NEDD4, NEDD9, NEFH, NEK1, NEK11, NEK2, NEK3, NEK4, NEK6, NEK8, NEK9,
NIN, NINL, NLK, NME6, NOLC1, NOTCH1, NPM1, NRAS, NSD2, NSL1, NTRK1, NUAK2, NUCLEOLIN, NUF2, NUMA1, NUP37, NUP43, NUSAP1, NXF1, ODF2, OFD1, OIP5, OMG, OXSR1, PA2G4,
PAFAH1B1, PAICS, PAK1, PAK2, PARP1, PAXIP1, PBK, PCM1, PCNA, PCNT, PDCD10, PDGFRB, PDPK1, PDS5A, PDS5B, PEBP1, PEG10, PES1, PFAS, PHIP, PHKG2, PIAS1, PIF1, PIMREG, PIN1,
PKIA, PKMYT1, PKN1, PKN3, PLK1, PLK4, PLPPR1, PLS3, PML, POC1A, POLA1, POLR2A, POT1, POU5F1, PPID, PPM1G, PPP1CC, PPP2CA, PPP2R5C, PPP5C, PRC1, PRKAA1, PRKACA, PRKACB, PRKAR2A,
PRKCA, PRKCB, PRKCD, PRKCE, PRKCI, PRKCQ, PRKCZ, PRKD1, PRKD2, PRKD3, PRKDC, PRKG2, PRMT5, PRP4K, PRR11, PSMA2, PSMA3, PSMA4, PSMA5, PSMC3IP, PSMC6, PSMD1, PSMD10, PSMD12, PSMD14,
PSMD2, PSMD4, PSME3, PSMG2, PSRC1, PTK2, PTK2B, PTPN11, PTPN2, PTPRG, PTTG1, RACGAP1, RAD1, RAD17, RAD21, RAD23B, RAD50, RAD51, RAD51C, RAD54B, RAD54L, RAD9A, RAF1, RAN, RANBP9,
RASA1, RASSF1, RB1, RBBP4, RBBP8, RBL1, RBL2, RBM38, RBPMS, RCC1, RCC2, RDX, RECQL4, RFWD3, RINT1, RIPK1, RIPK2, RNF4, ROCK2, RPA1, RPGRIP1L, RPL24, RPL27A, RPL7A, RPS27L,
RPS4X, RPS6, RPS6KA1, RPS6KA5, RPS6KB1, RPS6KB2, RTN4, RUVBL1, SACK1D, SART1, SASS6, SBDS, SET, SFN, SGO1, SGO2, SHC1, SHMT2, SIK1, SIN3A, SKA1, SKA2, SKA3, SKIL, SKP2,
SLBP, SMAD1, SMAD2, SMAD3, SMAD4, SMAD5, SMAD6, SMAD7, SMARCA4, SMC1A, SMC2, SMC3, SMC4, SMG5, SMURF1, SMURF2, SNCA, SNW1, SNX6, SOCS1, SOCS3, SOX2, SPAG5, SPC24, SPC25,
SPDL1, SPEG, SPTA1, SPTAN1, SPTBN1, SRC, SRPK1, SSX2IP, STAG2, STAT1, STAT3, STAT5A, STAT5B, STIP1, STK11, STK25, STK26, STK3, STMN1, STUB1, SUGT1, SUMO1, SUMO2, SUN2, SUV39H2,
SUZ12, SYK, TAB2, TACC2, TACC3, TAF5, TBK1, TEKT2, TERF1, TERF2, TFAP4, TFG, TGFB1, TGFB1I1, TGFB3, TGFBR1, TGFBR2, TGFBR3, THBS1, TICRR, TIMELESS, TIPIN, TIPRL, TLK1, TLK2,
TMPO, TNK2, TNKS, TOP2A, TP53, TP53BP2, TPR, TPX2, TRAF2, TRAF6, TRIB1, TRIB2, TRIB3, TRIM28, TRIP13, TRRAP, TTK, TUBA1A, TUBA1B, TUBA1C, TUBA4A, TUBB, TUBB1, TUBB2A, TUBB2B,
TUBB3, TUBB4B, TUBB6, TUBG1, TWSG1, UBD, UBE2C, UBE2D1, UBE2D3, UBE2I, UBE2L3, UBE2N, UBE2S, UBE2T, UBE4B, UBQLN1, UHMK1, UIMC1, ULK2, USP28, USP39, USP44, UTRN, VCAM1, VCP,
VRK1, VRK2, VWC2, WDHD1, WDR5, WEE1, XPO1, XRCC2, YEATS4, YES1, YWHAB, YWHAE, YWHAG, YWHAH, YWHAQ, YWHAZ, ZAP70, ZDHHC13, ZFYVE9, ZW10, ZWILCH, ZWINT, ZZEF1
